# PDHK1

Organism: Homo sapiens
Source: KEA3, NetworKIN library
Content: substrates predicted by NetworKIN

Predicted substrates (283):
FLT3, PRKCE, ARHGEF7, PROX1, YY1, SYK, PIKFYVE, NHERF1, EMD, PRDM2, PIK3R1, ITGB7, WFS1, PIK3CD, UBASH3B, FRK, MYCN, EIF4EBP2, EPHA3, ROCK2, RAF1, TSC2, CHCHD3, PDE3A, GIT2,
PRKY, CREB1, STXBP4, NCK1, SPP1, EIF4EBP1, HNF4A, UBTF, GYS1, PDHA2, ACTG1, TRPV5, PRKCQ, TNS1, TBC1D4, CTNND1, SUMO1, EPHA2, HSPA8, NDRG1, FES, RAPGEF4, PHIP, TP53, PRKCA,
PSMA5, ROCK1, OSBPL3, PI4K2A, IKBKB, SYTL4, IRS1, NEDD4L, PXN, FOXO3, WEE1, FGFR3, PRKD1, RICTOR, DCK, RPS6, SHB, PRKCZ, FPGS, SRC, MAP3K2, AHNAK2, PDHA1, PPP3CA, SPAG5,
EIF3B, MAP2K4, TBC1D1, ADGRE5, CC2D1A, TSPYL2, SETD2, SDCBP2, TSC1, GSK3A, NEK6, GRB2, AKT3, SOS2, MLST8, CFTR, LAT2, PARD3, RPS6KA6, KPNA2, VASP, RIPK2, IVNS1ABP, PDK1, HMOX1,
SH3KBP1, LNPEP, NDRG2, BRAF, PAK2, PIK3CB, YBX1, RPS6KA4, IGF1R, PLEK, PFKFB3, SGK3, EIF4B, NFATC2, NECTIN1, CHEK1, SDCBP, JAK3, MAPKAPK2, GAB2, CTNNA1, ITGB4, PIP4K2C, CDC25C, PDHX,
AMPH, RB1CC1, MARK1, YWHAQ, NF2, FYN, PSMA6, AKAP11, EIF2AK2, EBNA1BP2, RPS6KB1, PLCB1, ARHGAP12, EPHB4, PIK3CG, ARHGAP29, EGFR, MAPK8IP1, INSR, PAWR, PDCD4, PIK3R2, ARAF, BRCA1, OSTM1,
SLC9A1, GNAI2, KIT, KCNJ1, HIF1A, CSNK2A1, E2F1, MPZL1, EPS8, ITGA5, HSP90AA1, PRKAR2A, PML, MTOR, SLC1A3, POLDIP3, CCNT2, SSTR2, EPHB1, PRH2, GPR39, GRIN2B, ARHGAP21, RASGRP3, SPTBN1,
KCNH2, PKN2, SQSTM1, KRT18, PRKAA2, PRKCD, STK38, CTNNB1, LMNB1, PTEN, BCKDHB, ILK, MAP2K1, RAB11FIP5, SIK2, CLIP1, EPAS1, TOPBP1, ACTB, RPS6KA5, MAP3K5, EPHA5, PRKCI, HSPA9, GTF2I,
MAP1B, EPHA4, NFATC3, EZR, F2R, BRCA2, IRS2, MAPK8IP3, CARHSP1, SOS1, BECN1, ITGB3, EEF2K, ESR1, RYR1, BLNK, PTK2B, PKN3, SMAD3, DDX3X, TGFBR1, MAPKAP1, ITGB2, MAP2, APOA1,
MAP2K2, GRIN2A, PDPK1, PPARA, BAD, PRL, NGFR, BCKDK, CHUK, SP1, SH3RF1, CDH1, SLC12A2, RPTOR, AKT2, SPRY2, MINK1, JUP, SLC1A1, PRKCG, DKC1, ACTA1, RPS6KB2, PIK3C2A, WDFY3,
CPT1A, CAV1, CRTC2, SNCA, STK11, ICAM3, CCNA2, USP8, SGK2, PIK3R5, SLC9A3, GYS2, MAP3K20, HRAS, RPS6KA3, HSF1, AKT1, PRKX, PI3, FOXO1, TERT, AR, LMNA, RHOBTB1, CSN2,
PLCB2, KCNB1, YWHAH, PDXK, CORO7, MAST3, ELK1, CCR7
